detection of tumor cell
Homo sapiens, Gene Ontology annotations

The series of events in which a stimulus from a tumor cell is received and converted into a molecular signal.

Identifier: GO:0002355
Parent terms: is a response to tumor cell; is a detection of biotic stimulus
Aspect: biological process
Evidence codes: IBA biological aspect of ancestor; IDA direct assay; IEA electronic annotation

Genes annotated directly (3):
- CRTAM (cytotoxic and regulatory T cell molecule): involved in, IDA PMID:15811952; IBA; IEA
- TRA (T cell receptor alpha locus): involved in, IDA PMID:31959982
- TRB (T cell receptor beta locus): involved in, IDA PMID:31959982
